# Vilazodone

Organism: Homo sapiens
Source: DSigDB
Evidence: approved drug, PubChem bioassay activity

Targets (3):
- DRD2 (dopamine receptor D2): Ki 0.666 uM
- HTR1A (5-hydroxytryptamine receptor 1A): Ki 0.0003 uM
- SLC6A4 (solute carrier family 6 member 4): Ki 0.0005 uM
